Organism: Homo sapiens
Source: GTRD 20.06 (part 6 of 9)
Method: at least one ChIP-seq meta-cluster of the factor in the promoter, -1000 to +100 bp from the transcription start site

Bound genes, continued:
SH2D1B, BISPR, TMEM184B, ENSG00000215154, ZNF2, SNAI3, SGTA, COPS8-DT, PEG3, MCIDAS, APIP, SULF1, ERGIC2, ARID3B, SPATA12, AC025262.1, LOC124900343, PIEZO2, ENSG00000272053, ENSG00000220378, ST7-AS1, AL512408.1, ENSG00000244300, RPS15, ENSG00000248503,
PGAM1, RPN2, SCRN3, MMP24OS, SLPI, ENSG00000275674, FBXL9P, SIRPB1, TTF1, TCHP, TMEM192, DNAJC5, Z99943.1, ATF7, AL158211.3, DOCK2, AFF4, TGDS, DHX37, SHTN1, LINC01133, ULK2, FECH, BTBD7, ASXL3,
TRAPPC8, SPAG6, DEPDC5, HDHD2, NOTO, DHRS9, ENSG00000254433, POLG2, CFAP299, CCN2, BTNL8, ENSG00000254275, AL031274.1, SARAF, RPL7AP44, ENSG00000154874, ENSG00000176933, HOXA5, ZNF322, YWHAB, AC012368.2, CALN1, FABP5, ENSG00000251675, ZC3H13,
HLA-F, FGFR1OP2, PMEPA1, NT5E, SACK1A, DAB1, PRDM1, BNC2-AS1, IFT56, DAP-DT, KBTBD6, ENSG00000235522, MTCH2, C1orf105, CEP68, RBAK-RBAKDN, RANBP10, AC018761.2, ENSG00000163156, EMB, IQCN, RACGAP1, ENSG00000263648, MEGF6, LOC100996660,
CDH24, MST1R, ENSG00000236936, RNA5SP441, MIR4697HG, GRINA, LOC124903074, ADCK2, NDUFAF2, RECQL, FDPS, ZFYVE1, CROCC, SYK, RPL10P15, AOAH-IT1, MOCS3, AL513314.1, FAM86DP, C2CD4C, ENSG00000231991, ENSG00000268581, PPP1R1B, TIFA, LINC02245,
TP53, ENSG00000223745, SPATA41, CXCL12, PCDHB7, PRKCD, IDI2-AS1, AC044839.2, ENSG00000273084, USP49, ZNF536, STK36, SMIM5, DSN1, ENSG00000248458, GFRA1, ALDH6A1, PANK2, GFER, AC103794.1, ENSG00000244560, WDR37, ALOX12, RNA5SP335, CDC42EP4,
NUDT9, PDZD9, ENSG00000251418, ICAM2, AL050344.1, POF1B, ACSF3, PRKAG2-AS2, OTOP2, MIR6080, NPDC1, IGLV6-57, LARGE1-AS1, ENSG00000249881, ENSG00000230098, OBSL1, CLCF1, AL356489.1, RPL7P52, EPHA5, ENSG00000279174, LYRM1, MIR6810, MZB1, ENSG00000124593,
WNT5B, CYB5B, ABCC1, RALB, MPST, AL136298.1, UBOX5, ZNF385C, ENSG00000226440, MIR4492, TOP1, OTUD7B, GPR15, LOC107986375, MCPH1, UNC5CL, AC008840.1, NKX2-1, AC027117.1, ACE2, PIERCE1, OTULIN, SPRYD7, LINC02193, KRAS,
ENSG00000226856, CARS1, NEURL3, SLC46A3, STAT1, ALPL, SPP1, ENSG00000259273, IGF2R, ENSG00000280003, ATP6V1B1-AS1, SARS2, SIGLEC15, GCNA, GJC3, USP45, ENSG00000253111, TTI1, ARRDC4, ZNF528, IFT52, BAG5, SPESP1, UBAC1, ENSG00000279988,
LOC105274304, SLC12A4, MACROD2, KIAA0753, HNMT, CDH3, TLE5, IL4R, NPR3, AP005057.1, FSTL3, TMEM259, EPS8L1, FAM168B, AC069185.1, AC020978.4, MUCL1, SLC44A3, PRDX3, HYI-AS1, VWA7, COLGALT2, MIR5194, RBM18, CFAP99,
ZNF429, AC020910.5, LOC124903420, SNORD35B, DAB1-AS1, COMMD8, ENSG00000249786, LIN7C, IRAG2, HSD17B4, ANO8, ENSG00000261067, EME1, RPA1, AC018766.1, ANKRD44, IFRD2, AC007881.3, AC025576.2, ZBP1, CYP27A1, AC104564.5, FNDC7, PAIP2B, ENSG00000258666,
HK1, TCF4, CMPK1P2, ENSG00000248993, UCHL5, MB21D2, RNA5SP53, AL356488.2, LIFR, ENSG00000253917, SNX2, LOC101929408, SERPINA1, WAC, EFHD2, GET3, DCUN1D1, HPSE, CD86, ITLN2, AC002310.2, RAET1G, GLE1, ENSG00000255463, PPM1K-DT,
PLEKHG4B, RPLP2, NUBP2, STARD13, FDXR, GFRA2, FAM241A, SUSD6, KCNQ4, AC005912.2, ENSG00000233491, PPP3CC, LINC00237, ENSG00000224680, SMARCA5, RRP1B, SERGEF, ENSG00000273269, AC116025.2, ZNF160, KLLN, LOC102723701, AC133552.5, AC025187.1, ATP5MC2,
SFT2D3, JCHAIN, CTNNBL1, TAGAP-AS1, MIR6736, RHBDD3, RREB1, LANCL2, WAPL-DT, CCL27, PFPLP, IFT74, RIC8B, DERL2, AC073842.2, SMCO4, ENSG00000228791, HDAC4-AS1, ENSG00000235813, DNAJC27-AS1, PARK7, LSG1, RNU6-1236P, PNMA8A, RANBP3-DT,
VSTM2L, ENSG00000266036, ENSG00000240002, BCL2A1, ZDHHC23, SOCS2-AS1, NME6, ADCY3, GAS6-DT, OR10D1P, FEZ2, CEMIP2, UBE2Z, AC243571.2, OVCA2, MEGF11, CCT6P3, SPATS2L, S100PBP, HCK, AC254629.1, FHIP2B, NOC3L, H2AJ, P3H2,
BUD31, ALX4, SYT1, PLEKHH1, ENSG00000267852, AC117394.2, RNA5SP295, HABP2, ACOX2, AL136301.1, ENSG00000255517, ENSG00000270419, TLCD3B, ID1, UHMK1, LINC00665, TENT4A, VAMP1, PGM5P2, SIX4, SPRED2, DTD1, BCKDHB, ZNF395, DAO,
POLR3C, TRIL, DNASE2, ENSG00000256804, PRKAR1B, AC104695.4, ENSG00000229582, SNCAIP-AS3, AL157937.1, PACRG, AC211433.2, ENSG00000254732, AC103719.1, AL365356.4, CHEK1, COX6A2, PSG8-AS1, BORA, ENSG00000183308, LGALS3BP, AL359878.1, DHX29, PEX6, ATP8B1-AS1, ENSG00000250061,
ENSG00000254436, SLC44A2, MYBPH, ENSG00000259843, CEMIP, CR1, HIST1H3B, ENSG00000279841, POLDIP2, DLL3, NOS1, NSMCE1, RNF170, RNU7-194P, AC005776.2, PPP1R12A, CD46, ENSG00000225173, AC100830.2, RFX3, MCM8-AS1, ENSG00000270177, DCLK1, AC087500.2, OR13D1,
TMEM167A, ENSG00000225938, AC062015.1, KRT19P2, FTSJ1, SMTN, TBX3, AC137579.1, KAT7, ENSG00000260806, ENSG00000228506, BCAN-AS2, LINC01144, UNC13B, TREX1, ENSG00000273724, GSK3B, KIF16B, GTPBP2, SDHAP1, MTERF3, SSB, MIR549A, ICA1, DEPDC1-AS1,
ZNF777, FGF12, XKR6, ARL17A, PSTK, LBX2-AS1, THAP7, RRM2P2, FERMT1, AL158151.3, PPP1R15A, RNA5SP352, ENSG00000257275, LRRC4C, ARMCX5-GPRASP2, RFC2, EIF4E3, THUMPD2, GSTM1, MRPL30, CAPN1, TFEB, RNU5E-6P, AC068473.2, FGF1,
RBM39, ENSG00000277324, PSMD8, CFAP43, SLC38A1, AC053503.5, AC136475.5, AC011509.1, DBIL5P, TUBB2A, FCRLB, C10orf90, FBXW7, GALNT1, ZNF81, ENSG00000228274, ZNF880, ERO1B, ENSG00000267022, AC004023.1, RNF187, SNAP29, PCTP, HCST, SEPTIN7,
AP001107.2, DENND2D, ZNF18, SPATA31G1, AC011495.2, ENSG00000230690, COL8A2, TTTY14, ENSG00000111850, ZIC2, CHFR, PYGB, CCL17, ATP6V0A1, ATXN1L, IL20RB, AC007491.1, CD101-AS1, BBS10, C1orf21-DT, TYRO3, RPS3AP28, LOC101929372, SERPINE1, TOR4A,
GLI2, PAIP2, TNFSF9, RNU6-681P, PPM1A, ARRDC1, LRIG3-DT, AGO1, FAM151B, CHKB, ING4, GRIK4, LINC02314, ARK2N, PLPP1, ENSG00000199878, ZNF771, TMEM80, SNTB2, ENSG00000246263, CABYR, ATXN7L3-AS1, AC099066.1, RABGAP1, MPPED2,
STYK1, ENSG00000251438, ENSG00000283618, SLC7A8, LYRM4, SPC24, UPP2, ETV6, CDK4, RPL37, AC108002.1, LILRA2, SLC25A40, NOVA1, IGKC, STXBP2, WTAP, LINC01679, LOC101928450, ENSG00000260778, SET, CCR7, SAP25, PHYHD1, TUBAL3,
ARF1, TRIM56, SNHG33, AC000035.1, AC011586.1, AL161772.1, UBE2S, ENSG00000279965, CLEC4E, ICE2, RPUSD2, AC004522.3, RNA5SP327, ZCCHC14, SHMT1, CFAP45, CCDC106, MTG1, AGBL4-AS1, IGHMBP2, TRAPPC1, NFU1, USP48, FBXO46, KIF4A,
LOC101929460, TRIM53CP, STIM1-AS1, FOCAD, SYTL1, TMEM109-DT, FCGRT, AL158801.3, HIKESHI, LOC124904332, PKD1L3, KSR1, CLP1, AC026347.1, ENSG00000230138, CHST6, AL356441.1, MTHFD1, SNX33, JAK1, THOC1, CEP250, OST4, RPL27, IL12RB2,
ENSG00000228590, NKIRAS2, AC022535.1, GFOD1, SHISA5, CDH20, EXTL2, EDA2R, ENSG00000213172, MYO1B-AS1, CCDC85B, ENSG00000280302, HDAC5, AC012306.2, MCM7, ENSG00000246889, MTATP6P26, GAB1, BFSP1, AC027031.2, RPL9P25, ENSG00000280312, LDB1, RPS6KA4, HAS1,
ARL14EPP1, MRPL38, ENSG00000231070, AL137798.1, ENSG00000281613, FCRL1, GMPR2, DNM2, PARP1, LRRC58, ATP8B3, ATG4B, PRPF40A, ZFHX3, ENSG00000261423, JMY, INVS, ENSG00000263293, ENSG00000282836, GTSE1, MIR4513, LINC02473, AGPAT3, NBR2, MRPL44,
ENSG00000259717, ENSG00000251604, ANPEP, ABRACL, RAPGEF6, NEXN-AS1, MFHAS1, ENSG00000274605, AC245014.3, FAP, AC084876.1, SSX2IP, NUDT16L2P, AF129075.2, CBARP, AL354754.1, MTIF2, POLR2J4, RN7SL741P, AC027020.2, ANKHD1, ENSG00000236816, RAB5B, ENSG00000277764, AL118558.3,
RCBTB2, PDCD5, GARS1, ITGB2-AS1, TSLP, RHBDD1, AC073842.1, ENSG00000262560, CD63, ADARB1, AC099541.1, GDPD4, THBS3-AS1, ENSG00000232022, MAP3K1, AC079336.1, MIR30A, GSPT1, ITCH, MIR548Q, LINC00601, TBKBP1, MYCL, TAFAZZIN, CTH,
IDH3A, C10orf53, ENSG00000231566, NRM, CEP170, RBM5, PRTG, HOXC4, WDR89, MAPKAPK5-AS1, PINLYP, SFRP4, PEX14, LYSMD2, NECAB3, GAS2L1, LOC124904917, ENSG00000233275, PLEKHG5, SAILR, TEX30, GNS, CDC14B, AC135048.2, KRT18P57,
CCDC40, GLRX5, STK38L, PIGO-AS1, SHROOM1, AL354836.1, FEZF1-AS1, KRTAP2-4, ENSG00000273345, LONP2, SERPINB5, ENSG00000269546, ENSG00000253133, P2RX1, PTGDR, MIR365BHG, RPL22, EXD3, TAB3, SLC10A7, AL139288.1, LINC02454, ENSG00000268364, RPL37A-DT, CCR1,
PTRHD1, MICALL1, ENSG00000249996, CCDC28A, RAD54L, RBM27, SLC35A4, AC009139.1, EIF2B1, ZNF550, ATP11B, ENSG00000270299, PREX1, VDR, LOC124903099, ENSG00000279144, C10orf105, APCDD1, IFIT2, H2BC7, TUBB4A, SLC2A4, MIR374B, RNU6-536P, MAPK8,
LOC101927879, MRC1, U91324.1, GABARAPL2, GBE1, TPR, FAM169A, ENSG00000227096, NUDT13, AC010761.6, SVIL-AS1, GNL2, EFNA3, HDAC9, AC099550.1, BTC, ENSG00000279673, ENSG00000259054, BMP8B, TMEM125, USP27X-DT, SKIL, SDS, H4C4, ATP10A,
LOH12CR2, CST6, TAF1B, STK25, ENSG00000232912, GPRC5C, CACYBP, MRPL18, AC093802.2, ENSG00000263963, DAG1, DIPK1B, IDH1, AL138831.1, COL6A4P1, SIVA1, AGPAT2, HSPD1, ENSG00000228918, ZNF823, AL033381.2, ENSG00000204188, IL18R1, ENSG00000267741, RNA5S17,
MIR3181, LOC124904613, ENSG00000233246, RASAL3, AC128687.2, REV1, ENPP1, AC090630.1, SETD1B, ENSG00000235060, AL158847.1, MIR4259, MMP14, CNN2, SLC38A7, SAT1-DT, FAM91A1, CAMKK1, ATP5MGP3, ENSG00000279962, PACRGL, SNORA37, SPACA5, FRMD4B, ZNF474,
ICA1L, WWP2, IGHV3-48, AC079171.1, ENSG00000243501, ADAMTS15, ANKRD29, SMPD4BP, ENSG00000242444, RBP5, ANKRD20A5P, TEAD3, GUSBP5, ENY2, CENPW, AHI1-DT, AC092803.1, FAM76A, LINC01825, R3HDM1, TMEM266, TFIP11, EXPH5, ENSG00000223398, ZNF785,
ZNF513, LYL1, SIGLEC6, AC004832.5, MRPL3, E2F1, ADAMTS1, ENSG00000259050, UBR1, SEMA4B, SLC26A2, ZNF300, ENSG00000267317, ASPG, KRT7, KU-MEL-3, LOC124905013, ENSG00000273596, SNHG26, C13orf46, MT-TQ, TM7SF2, AF121898.1, QNG1, RNU7-54P,
AC092468.1, ADD3-AS1, RPL35A, GABPB1, PES1, OXR1, CSPP1, LINC02766, ZNF141, HLCS-AS1, GOLGA1, ENSG00000253618, TP53INP2, NADK, TEAD1, WNK4, KIDINS220, ENSG00000278324, AC004156.1, AL121820.2, DDX59-AS1, FNDC1, METRN, GATM, ZFP28,
H1-3, SMDT1, NFATC3, VPS51, FABP2, LOC124900431, RRP7A, GGTLC4P, ENSG00000221184, SOWAHD, SNORD2, ARL2, MIR4314, AC011468.5, ENSG00000230024, BEST3, NUP50, RPL31P43, AC026461.3, MAP4K3-DT, MARCHF2, CD55, TECPR2, KDM6A, SLC25A14,
TARID, NARF-AS2, PDHA1, FRG1BP, HOXB3, HSPA2, ABHD15, WDR47, ABCA4, PSMA6, AL583722.1, ACAD8, ENSG00000261017, NDUFAB1, CNTFR, CFAP52, LOC101927557, VPS35, ENSG00000259380, SOX9, NDUFB10, PRR29, ENSG00000224063, LINC02872, DRC10,
CLASP1, DNAJC9-AS1, RN7SKP94, RNA5SP492, RLIM, ESCO2, SDHB, NAA80, HERC6, XRCC3, SLC2A7, NLE1, CENPS, PDGFD, TRIM5, LOC102724087, SYS1, TRBV20-1, CAP1P2, TM4SF4, LINC01152, C5orf34, RNA5SP431, RPS17P6, CD52,
BIN2, AC067817.1, PLXNB3, CHMP4B, ENSG00000251569, ENSG00000272146, OPRM1, ZFP90, AC113189.1, SETBP1-DT, CATSPER2P1, HLA-DQB1, PHLDA2, KNOP1, ROPN1L, ZDHHC18, AC087430.1, ITPRIPL2, AL109741.3, RNU6-202P, ENSG00000217718, ENSG00000230641, TCP11L1, ARHGAP33, KLHL33,
HCG18, NOS3, DAB2, FOXD3, WDR36, SHCBP1, MKLN1-AS, LYSET, LBR, AC097381.2, SNORA11B, ENSG00000257512, ENSG00000229207, LOC101927687, ENSG00000255270, C12orf57, PEMT, ARVCF, AC136475.4, ENSG00000259053, ENSG00000270808, DAAM1, ADRA1D, CARD14, AC091979.2,
SESN1, KIRREL2, SOX8, ENSG00000275527, ENSG00000254780, BMS1, ATP1A1, CNOT6L, ZNF436-AS1, IL11, MTHFS, PSMC1, AL662791.1, ANKRD49, LAMA2, AC004869.2, RNU1-58P, RNA5SP54, CASS4, NUTM2A-AS1, SLC6A17, ENSG00000267228, RPN1, LINC01960, ZFP41,
MYO1C, PRSS36, AC092279.1, AJ239328.1, ALKAL2, ITFG2-AS1, RMP64, ENSG00000279235, ENSG00000233483, MOV10, TRPM8, PAQR9-AS1, AC007780.1, AC024575.1, FHDC1, NEDD8, LINC01932, SLCO5A1-AS1, ENSG00000242147, NDUFS2, AL353708.3, SCRT2, ZBTB20-AS1, TAF9B, ENSG00000240429,
CCDC33, MOCOS, ADD1, MIR4672, FAM86FP, RNU4-34P, ENSG00000254197, AL157888.1, MIR4495, TCEAL9, AP001437.1, H1-4, YTHDF1, NCDN, SLIRP-OT1, AKT3, PTPN14, ERLIN1, GLYATL2, IFT38, HMGN1P16, RGMA, CEP104, MIR4530, PPIAP93,
KAZN, CHSY3, MCTP1, ENSG00000237637, AMT, TSPO, CYCSP5, GINS4, DIRAS2, ENSG00000238094, PICK1, EIPR1, ENSG00000239670, PPP1R13B-DT, RNU4-13P, AC104461.1, NQO1-AS1, IGFL3, MT-CYB, SRPK2, SRGN, CARD8, LHB, AC008957.3, ENSG00000234721,
PTPN20, ARHGAP1, RMDN2, ZBTB47, AC006974.2, ENSG00000277948, AC009486.1, LDLRAP1, KXD1, RCC1, AC022509.4, CYP20A1, S100A3, OTUB1, LRRC75B, CYP4X1, SEMA4A, AMN1, H3C6, ZNF136, SLC30A1, POLR2F-AS1, UMODL1, SGCE, ZNF595,
SECISBP2, SPCS3-AS1, AKAP9, MYG1, ENSG00000270344, MIR4300HG, LINC01098, NINJ1, RAD51, RFTN2, TP53I13, DNAJC18, ENSG00000227543, UQCRC2, ZNF222, LINC01849, PAICS, DSC3, ALOX15, NAPSB, AC006449.2, CALR3, ENSG00000257777, AC092811.1, GTF2H5,
LATS1, RPL37P19, CLBA1, LMBR1L, LRRC8E, PKD1, PRH1-PRR4, NUMA1-AS1, ZRANB3, ELOA, WTIP, YY1AP1, MALT1, ENSG00000245552, ATE1, ISCU, ANXA5, AKR1D1, ZNF850-DT, AC005330.1, CLASP2, CAMSAP3, ARIH1, RTN4RL2, RAB26,
GUCD1, KHNYN, AL603840.1, PNO1, SDHAF2, AL390294.1, ENSG00000242154, ENSG00000237004, GPR171, AOX2P, AFF1, TCIRG1, IBA57, PLA2G12A, LOC124903931, ENSG00000266950, ZNF20, TMEM161B, AL158207.2, GFM1, ENSG00000283627, ENSG00000278330, MPP1, EPS8, FLT3LG,
CLDN14, SUGT1P4-STRA6LP, LINC02777, NEU4, ENSG00000250913, AC091212.1, TRBV24-1, TOR2A, ACTBL2, OTULIN-DT, ENSG00000268575, IFNA2, DYDC1, TP53RK, ENSG00000249189, INTS2, C8orf58, ENSG00000253810, ABCC5-AS1, ZNF667-AS1, TRNAU1AP, TLNRD1, ZNF207, ENSG00000213061, TRIQK,
GTSF1, LOC105369147, ACADL, NOTCH3, BANK1, NSMAF, ADHFE1, MIR4659B, SNRPA1, ENSG00000230658, ZC3H12A, GOLGA3, PHTF2, NOAZFP, ENSG00000213644, MIR5094, USP38-DT, MAJIN, AC027449.1, ENSG00000231579, LRRK1, HOXB2, SLC25A25, INPP5K, ZNF451,
MIR4425, MXD1, BBLN, MX1, DMXL1, HOXA4, NPNT, ENSG00000229498, IFTAP, CELF1, ELF1, ENSG00000277782, SCIN, ENSG00000282827, SAXO4, AGPAT4, TTC5, NFAM1, LINC01028, CDPF1, AL162595.2, AC097461.1, LINC01890, ZNF574, CNNM2,
ENSG00000262678, MIR3661, MTCYBP6, FETUB, ENSG00000238286, MACROH2A2, ZNF516-DT, SCRT1, S100A14, Telomerase-vert, HYI, ASL, NUP62, AC021678.2, ENSG00000248861, ARK2C, HSD17B11, ENSG00000251537, ZNF699, AREL1, ARSI, PRADC1, PTPRM, SLC22A31, ENSG00000235369,
ENSG00000231793, MTNAP1P1, KATNIP, LINC00996, ECE1-AS1, LINC00278, NSA2, TRMT5, PYY, DMKN, SPAG9, VAT1, XPO6, NEK8, ENSG00000279075, TBC1D9, ZNF221, ZNF585A, ARL6IP5, AC103691.1, YARS1, MCOLN2, FXYD6-AS1, TRMU, LIAT1,
LMBRD1, BCL10, TNFRSF11B, SLC12A8, H3C13, AP003392.4, ARL1, H2AC25, ASH2LP3, LINC00543, RDM1, ENSG00000251161, FBXW11, TNNI3, RGS20, ENSG00000249372, MIR3651, DEPDC4, CENPH, TXNDC16, CCND3, WARS1, NOP53-AS1, FMO5, SIRPG-AS1,
CCDC121, IDE, REEP3, ANKRD22, ACTN1-DT, MIR602, PRSS22, TAP2, LARP1BP2, ATP6V1B1, MZF1, TC2N, AC009511.2, LOC112268270, ENSG00000266913, FZR1, ARHGEF4-AS1, CMBL, GOT1, LINC01806, LOC101927793, GPD1L, FOSL2-AS1, ENSG00000271888, TTK,
ENSG00000215464, EOGT, AL445307.1, CHRM3-AS2, LOC105371574, ENSG00000225078, RPL3, ENSG00000228667, AC009133.4, POTEF, ZBTB9, CDC50B, ENSG00000140650, ENSG00000231264, ENSG00000258399, MMP25, ENSG00000259474, BLTP1, EPOR, ZNF250, OBI1, MYL6, DCTD, RAD51D, INSYN2A,
GP1BA, LOC124903398, CFAP77, FAM161B, SGSM2, NUP85, MACF1, BARHL1, YAP1-DT, SWI5, ADGRD1, DNAJC21, CCDC190, CYSRT1, C15orf62, ITIH4, ELMOD3, ENSG00000228144, C2orf68, KPNA3, AC104063.1, ZNF84-DT, TPST2, RNF43, DNAJC14,
ALDH3A1, AC004637.1, ENSG00000250654, AC129510.1, UBL7-DT, TMEM106C, ENSG00000258072, TNFAIP8, SELENOO, ANGEL2, NRAV, IRAK3, LRRC17, ENSG00000280132, ACADS, SNORD12, FOXN4, ARRDC3-AS1, GAPVD1, PLXNA2, PREP, RPL7AP80, ROBO1, KANSL2, SORD2P,
AC017002.1, LOC124904686, PIGB, PRG4, WASHC2A, RNU6-946P, CEP162, ENSG00000279036, ENSG00000272853, LEFTY1, GPR146, MSR1, CLNK, VWA3B, MIR3665, SF3B6, 5S_rRNA, AC126178.1, FOSL2, ENSG00000251461, LAG3, ENSG00000283451, INPP5E, POPDC3, WNT7A,
DNM1, LOC105374796, MIA2, C5orf22, LOC613206, LINC01623, SNORD101, MFNG, SH2D4A, BBS1, TXK, LZIC, GLA, AL355994.3, COQ2, PEX2, NTRK2, NUDT1, LOC124900637, ARHGEF37, CERS6, ENSG00000235819, CNPY4, TNRC6A, ENSG00000274949,
TAF1C, ALKBH6, H2AC14, NAA60, PIK3C2G, ENSG00000231711, HEATR3, PLCXD2, ENSG00000229497, RBMS3, RNASET2, RYR2, FTSJ3, DDR2, ZNF765, IFNLR1, PCSK6, RPS8, ENSG00000257476, MIR6777, PFDN4P1, CFAP221, TRAV34, ZGPAT, MT-TV,
ENSG00000275011, LINC01278, ENSG00000248288, CGRRF1, ZNF16, ZNF148, ENSG00000233117, AURKA, ENSG00000231265, TLE6, AC005779.2, HMGB3, ENSG00000270781, HNRNPL, EGILA, HLA-DQA1, EMG1, ENSG00000255397, LINC02518, CDK9, GOLGA7, CCR3, ENSG00000203825, HES5, EPHB1,
HAVCR1, RN7SL802P, ZNF426-DT, AC005224.1, ENSG00000271680, ZNF629, ZNF488, MTF2, TMEM175, MIR191, NDRG1, ENSG00000229299, RPS6KC1, SDC3, AL356481.2, SEMA3B, PCED1B-AS1, MSH5-SAPCD1, MIR5195, ATP13A5, TCTA, ZXDB, ENSG00000269107, CENPS-CORT, VPS37D,
CCDC77, CCDC88A, ENSG00000165121, SLC13A4, MIR6782, ENSG00000275585, HNRNPDL, ZNF267, ZFHX4-AS1, COA4, METTL1, PLAAT3, KHDRBS3, DPY30, ENSG00000244036, MSGN1, CXorf58, MS4A6E, CAMKK2, LOC100133102, TMX2-CTNND1, ENSG00000279901, ENSG00000239112, SYNPO2, CEP97,
ENSG00000276089, ENSG00000279396, LINC00870, MDFI, KCTD5, ENSG00000179038, RNU6-1005P, LINC01011, ENSG00000213128, ARMC10, ANO7, TUT1, VAPA, SCARNA20, COPE, ZBTB25, LGALS9, RNY4P9, BCLAF1, MMP28, KRT36, ME2, ENSG00000250762, TEX2, C12orf43,
SIGMAR1, TTC29, LRCH3, LINC02650, SETD2, ENSG00000234636, FER, C11orf21, NHLRC4, ZNF585B, SLFN12, ENSG00000251151, PGR, CLCN6, ENSG00000259522, NCKAP1L, RUBCNL, LOC105378933, SPCS2, NAV2-AS3, ENSG00000245059, AL359771.1, FCAMR, ENSG00000228327, ZNF317,
MIR4727, TTC41P, SDK1, MIR4287, ZC3HAV1L, NDFIP2, HELLS, RN7SL774P, ENSG00000276388, ATOSA, SCN1A, TVP23B, AL031595.2, CLVS1, ENSG00000267526, UNG, CDC42SE1, AL162151.1, LIN52, MIR532, LOC100507250, ENSG00000258689, PLEKHM1P1, MAP3K4-AS1, CNIH4,
ENSG00000239944, ENSG00000267582, BRAF, MRPL24, H2BC11, TRUB2, SLC2A9, AKT2, ZFP14, SNORD50B, ENSG00000268729, ZNF426, ZSCAN25, ENSG00000225914, ENSG00000223401, PKP2, AL139327.2, Z69720.1, AL157813.1, DYNLT1, ENSG00000253981, ENSG00000275559, NLRP14, MC1R, PKN3,
SMARCA4, H3C7, OR13E1P, ACP2, ENSG00000283299, RNU1-88P, EVI5L, AC010761.4, LIF, SMIM3, RMI1, PACSIN3, PTPRA, LOC105374593, ENSG00000278217, TPGS1, ENSG00000256825, ENSG00000233792, CALD1, SRRM1, IRF2-DT, AC009093.4, ARPC4-TTLL3, PAPLN, KRTAP3-1,
FRAT2, ENSG00000206828, MIR4519, SLC27A5, ENSG00000214999, SDHAF1, ENSG00000234789, GINM1, CTNNB1, BX072579.2, AADAT, USP4, KMO, KAT14, AIDA, ENSG00000249069, ABHD16B, BEST1, MECOM, LMAN2, FCHO1, LINC03110, LINC00881, PLEKHJ1, MAT2B,
AC008799.2, MRO, AC006116.7, AC015849.2, FEM1C, CLDN16, GATA2, AC116667.1, LRRC63, CYSTM1, PRKCH-AS1, KLC2, ATG16L1, SNHG18, AL160408.3, MT-ATP6, INAVA, ENSG00000280571, ITPKB, LINC02482, ENSG00000257489, FER1L4, MIR4471, ENSG00000255054, ENSG00000232098,
RBM11P1, ENSG00000243243, GIN1, DES, FARSB, ETV7, WNT10A, THSD7B, TMEM198B, CA10, ENSG00000272869, SSBP4, CTPS1, ENSG00000256377, PEX16, GNB1-DT, EZR, AC010632.1, RO60, CENPV, EYA3, AC011611.2, LOC101927661, AC021242.3, ZKSCAN7,
LSM2, ZBTB3, ISY1, REPIN1, CCDC8, RASL11B, RNU4-39P, IL7, MT-TY, AL354726.1, ENSG00000253172, ZNF354C, ENSG00000224988, AL449423.1, APLN, CLDN20, SCRN2, UBE2Q2, RIC1, ODF2, TBX15, MED28P5, LZTFL1, HMGN1P32, EMC1,
RPL36P1, WBP11, PRPF8, MYPN, LANCL1, B4GALNT3, TEDC2-AS1, ENSG00000198923, HSD17B7, MICAL1, OSR2, ENSG00000226641, PLPPR3, NOL6, RHEB, INPP1, AMD1, LAD1, AL355001.2, SLC5A3, ZNF775, PKD1L2, LRRC14, KTN1-AS1, RPS20P9,
DNAH7, NUAK1, SLC5A1, GNAT1, BIN1, SURF2, RASAL2, MS4A18, HTATSF1, CAPN2, LOC100420066, KRT80, MIR3613, ENSG00000226419, HEXA-AS1, AC092354.1, PRDM8, ENSG00000267426, HES4, MISO1, XIST, ENSG00000279243, LINC01093, SH3GL1, UBA2,
ENSG00000256237, TAF4B, PTGES3P4, RPUSD4, C1QTNF7-AS1, GLIPR2, ENSG00000242136, COQ4, IL18BP, PPP3CA-DT, ENSG00000243961, C19orf44, IMP3, CITED2, MPC1, LINC00857, ENSG00000269680, KALRN, PHEX-AS1, MYLK3, PPP2R1A, ENSG00000258704, GNAO1, MOAP1, DYNC1H1,
EMC7, ENSG00000259685, MTHFD2, AP3S1, LRAT, STARD4, TTC28, LOC105372480, FAM47E, ENSG00000235182, ENSG00000227495, RNVU1-1, CUZD1, CARM1, AL596087.3, VCP, RNF212B, ALS2CL, ENSG00000224505, AC008149.1, ESR2, FFAR3, LINC02363, ZNF470, MIR4999,
HOXB7, MIR3155B, PITX1, PCDHA4, LRRC37A3, WASF1, IFT57, CD9, HLA-J, SH3BGRL, ENSG00000229862, WDR11, MEIG1, SPTLC2, TSEN15, ENSG00000280893, MIER3, TTC9-DT, TBC1D10C, ANK2, PGAP6, MIR4538, MYH9-DT, ISYNA1, LOC124900305,
ENSG00000258665, RPS25, PACS2, TOMM6, POLR2D, TNR, PBLD, IGKV2D-29, PTBP3, SIRT3, PCOLCE, ENSG00000283224, MTHFD2P7, ZFP62, CLEC4C, KDM6B, C18orf54, FGFR1, ARL6, C14orf93, IFT43, CCDC92, HSPA14, ENSG00000263884, MBD3,
ENSG00000234071, MRPS30-DT, AKR1C1, ENSG00000197099, CBLL1, ENSG00000214460, GALNT15, CHRNA6, SUCO, PARD6B, IFNG-AS1, PAPOLA, DPP3, FATE1, AC074286.1, ATP6V1H, COL16A1, ZNF8-ERVK3-1, AC024909.1, FNDC11, LOC124902860, MOGAT2, ENSG00000264772, CDH16, KRT17,
ENSG00000212743, ZNF829, TMT1A, MYORG, LHX2, ENSG00000235159, AC005355.1, COX7B, ACTR10, NDUFA5, AL683813.1, LINC02709, RAP1GAP2-AS1, CHMP4C, AC026691.1, STIM2-AS1, TSTD2, NCAPD2, CALCR, SSH2, HSP90B1, TRPC6P7, RUVBL1, ENSG00000252200, SUGP1,
AQP5, CACNG2, ENSG00000259424, SAT2, ENSG00000234323, INHBA-AS1, VWDE, GPX8, DHRS4L1, MAP3K9-DT, ATF7-NPFF, RMP24, DNAAF19, DENND4B, ALDH7A1, GSK3A, KCNQ1OT1, MARK3, ENSG00000248867, AFG3L2, ERGIC1, MRPL53, PTAR1, HSPB2, HIP1R,
DUSP13B, ENSG00000255174, ENSG00000272931, LIN54, ELMO1, TLX2, ZBTB7B, MSANTD2, GLYATL1-AS1, NCOA5, C19orf53, MOB3A, TMEM143, UBA6, MIR7978, LIMK1, ENSG00000279684, ENSG00000217643, ENSG00000269547, TEF, LOC101928093, EIF4G2, WRN, SNAP91, MAP2K5-DT,
ENSG00000226239, ENSG00000259786, FBXO34, PREX2, TOMM20L, BTAF1, RPL31P28, SCMH1, GPKOW, MGAT5, SYT11, HDAC11-AS1, CEP20, MARCHF10, ENSG00000232848, RFT1, ENSG00000269749, HAUS5, HCN3, PRMT5, ENSG00000270136, SNORA64, SLC12A7, CCZ1P1, ENSG00000260479,
PDCD6, DET1, ENSG00000270699, NPIPB8, RILPL2, GABARAPL1, CLTC, IKZF2, DNAL4, RHOBTB3, RBBP7, NDUFB4, ENSG00000266906, C5orf46, ZNF22-AS1, GPRIN3, IRF6, HSPA13, CEP95, SNX10-AS1, ZNF56P, EPHA10, SLC67A1-AS, MROH2B, CNEP1R1,
CCR5AS, H3P11, ENSG00000271362, ENSG00000175741, TMEM106A, RBM41, LRIG2-DT, RARS1, AC104472.1, RNVU1-2, ENSG00000251276, PGP, ENSG00000260861, ENSG00000278382, PHKA2, PCMT1, RBL1, MIR3622B, VARS2, LILRA4, UBAC2, ZNHIT6, TRIM62, AC008080.3, SHISA8,
GABARAP, LRSAM1, HHATL, ENSG00000230216, GMDS-DT, TUBA1A, SLC16A9, CCDC30, FOXK1, SHFL, EHD2, ENSG00000226441, URB1, AP003472.2, ERCC3, ENSG00000269181, AC074344.2, RPH3A, CDK5RAP3, AC103724.3, FBXO33, TAF6L, BCDIN3D, CKMT2-AS1, CELA2A,
RNU4-86P, SORBS2, ENSG00000255443, FRG1, BCL11B, EIF3A, RCC1L, DCSTAMP, RN7SKP91, TBCA, SEPTIN11, ENSG00000255507, HOXC13-AS, EAF1, LINC01767, XKR4-AS1, SRRM2, DUOXA1, SOD3, DAW1, ATPAF2, CHST8, SLC30A4, ENSG00000275609, AADACP1,
ADAM15, HDGF, MAP1LC3B, U2AF2, LOC100533667, PERM1, MYCL-AS1, SP110, CCDC148, AMZ1, TFF1, OVOS2P, ENSG00000255121, LOC124903852, FUT8, ENSG00000237054, CLDN14-AS1, ENSG00000267452, ADIPOR1, ZNF30, AC009961.1, AC010336.3, RSU1, FBXO9, AL359711.2,
ENSG00000256372, FAM219A, LINC01954, STC1, GPR156, SOCS6, ENSG00000279689, DUSP18, PRR11, GINS1, CFAP53, RGS9, SPDEF, AC091045.1, OBSCN, ZNF343, DHODH, H4C2, SYAP1, FZD4-DT, ENSG00000242411, RCSD1, ENO3, RNASE11, TMEM169,
SUZ12, SHMT2, LCN15, ENSG00000248571, NRXN1, LINC00607, ENSG00000272933, LILRB4, ENSG00000251484, TSNARE1, ENSG00000264148, KCTD17, NPY1R, OAS1, HDHD5, AC037450.1, ZBED6, AC034206.1, PSMB6, WWC2-AS2, S100A6, DIP2C-AS2, ERI2, PRXL2C, URM1,
LOC105370532, PCF11, BMP5, ID2-AS1, ADGRG5, COLGALT1, CLDN3, CCDC167, CA11, SNORD4A, MIR16-2, ENSG00000263748, RNA5SP403, SLC26A11, THBS2, ENSG00000271727, FBXL19-AS1, LINC01526, LRRFIP2, ADSS2, SNHG32, ENSG00000251516, EEF1DP4, CEACAM19, STRC,
AL139035.1, ENSG00000255734, FBXL19, PSME2P3, ENSG00000235042, LINC01410, MIR1915, LINC02898, SRSF2, WDR86-AS1, LBP, WDFY3-AS2, CXCL3, ENSG00000259238, AL136172.1, AL139420.2, AC005537.1, ENSG00000177822, ZDHHC1P1, AL109659.2, RN7SL635P, ENSG00000267340, ENSG00000273734, SNORD96A, PLD3,
KHSRP, ENSG00000188280, YPEL3-DT, SLC25A15, AC103591.3, PPM1B, AC127029.2, TRIDDENT, KDELR2, DLG4, FYTTD1, FBLIM1, PFKFB2, NOSTRIN, AC067817.2, VDAC1P9, SEPTIN1, FICD, ENSG00000272980, ENSG00000268173, PANO1, LIME1, AKIRIN2, ENSG00000259496, ENSG00000273654,
ENSG00000267506, DHX38, CRYBG3, AC254633.1, LOC124906377, TNFSF18, TMEM214, TPMT, ENSG00000203761, NAF1, ENSG00000268643, DOK7, PYGO2, GPC6, RPL17P36, AC015871.4, USP17L7, LY75-CD302, AL392046.1, CLGN, ENSG00000249423, ZNF200, RNF2, WHRN, RNU6-863P,
CD2, AC008982.2, LINC02243, LINC03235, OTX1, USP2-AS1, LINC03016, EPC2, SETD5, SNORA24, ENSG00000259164, ENSG00000197182, IPMK, AC022201.2, UTP3, FOXL2NB, ZFY, ENSG00000258711, GABRB2, ALPK1, SLC27A1, AC016738.1, TRMT1L, CHST12, ENSG00000228530,
LINC01562, PCNX3, ENSG00000280734, NFIA-AS1, AP5S1, SMARCD2, RN7SL444P, TMEM234, GAL3ST3, IMMP2L, ANAPC16, AC025423.1, TNFRSF9, KRTDAP, MPZL3, ZNF43, WIZ, ENSG00000232445, CFAP410, KLF7, ZNF680, ASB7, ENSG00000246115, AC087289.5, DUSP11,
CLEC17A, CCT7, NBPF14, AL031733.2, ENSG00000279767, DGKH, RAB1B, AL353803.5, TEX12, ENSG00000230021, AC023509.3, P3H4, KRTAP9-6, WDR5B-DT, PSTPIP2, UTP6, ENSG00000249494, BAHCC1, ENSG00000279122, MALSU1, ENSG00000253330, AANAT, UBXN7, ODAM, MOSPD1,
PRRT3, TMED3, PSMD14, PABIR1, LOC101927993, ENSG00000254185, IGF1, GMDS, CCDC184, ENSG00000278980, PSMD6, FAM117B, B4GALT5, DROSHA, RAB30-DT, NEU1, GNAI2, MINDY1, C2orf76, AC005342.2, ENSG00000215296, DDX19A-DT, SNORD70B, CRY1, ENSG00000258924

Factor: STAT3 (signal transducer and activator of transcription 3)
